SLC1A2
Homo sapiens, miEAA, NPInter mature

microRNAs (22):
- hsa-miR-548h-5p
- hsa-miR-3133
- hsa-miR-31-3p
- hsa-miR-551b-3p
- hsa-miR-539-5p
- hsa-miR-17-3p
- hsa-miR-519d-3p
- hsa-miR-106a-3p
- hsa-miR-20b-3p
- hsa-miR-559
- hsa-miR-183-3p
- hsa-miR-548a-5p
- hsa-miR-498-5p
- hsa-miR-106b-3p
- hsa-miR-93-3p
- hsa-miR-9-3p
- hsa-miR-20a-3p
- hsa-miR-383-5p
- hsa-miR-548i
- hsa-miR-526b-3p
- hsa-miR-186-3p
- hsa-miR-182-3p
